Transcription factor: SOX12 (SRY-box transcription factor 12)
Species: Homo sapiens
Database: ChEA3 tissue library, fibroblast
Content: genes co-expressed with the factor in samples of this tissue

Co-expressed genes (300):
ZC3H18, RABL6, ZBTB7A, RPL28, ZFPM1, CARM1, PTMS, TLE5, FBRSL1, SCAF1, MTA1, PRR12, ZNF865, CBARP, MARK2, CTDNEP1, ZNF777, NLGN2, KHSRP, PBX2, USF2, BTBD2, RAB11FIP3, CSNK1G2, PIK3R2,
UBTF, C8orf82, RNF187, JMJD8, MARK4, MLLT1, ZBTB12, ZDHHC8, TCF3, REXO1, TTYH3, H1-10, CUEDC1, KMT2B, SLC2A4RG, WDTC1, FBXL19, IER5L, MAVS, NHSL3, ZNF358, CIC, SORBS3, NUMBL, EPN1,
WIZ, PELP1, LRFN3, XXBAC-BCX105D18.9, ACIN1, HNRNPA0, RARA, TTC28, SYNGAP1, NPRL3, MAPK7, MGRN1, PABPN1, PCGF2, VARS2, SF3A1, ATN1, NSMF, SF3A2, MIDN, MED25, MEGF8, ISYNA1, ZNF512B, SPINDOC,
ATXN7L3, REPIN1, HSPA4, TOB2, CASKIN2, LLGL1, SREBF2, ERF, GPM6A, TRAF7, LRP3, PRRC2A, SCRIB, WIPF2, SYMPK, PRKCSH, SKI, CCR10, CDK11B, MID1IP1, CMIP, STAB1, DDX54, NACC1, DGKZ,
FZR1, SH2B1, ZMIZ2, THRA, AP2A2, CNOT3, TMEM94, INO80E, GTF2F1, WIPF3, STK11, NCOR2, FBRS, ABHD17A, TBKBP1, RBM15B, CTB-50L17.10, GIGYF1, SAMD1, SLC25A23, PPDPF, ATXN2L, TNRC18, STRN4, ME2,
NOP53, BCL9L, LMOD3, CIZ1, SSBP4, FOXP4, MAMDC4, BAG6, ZNF282, HCFC1, SLC6A8, HNRNPUL1, SETD1A, CDC42BPB, SELENON, PLEKHM2, MEX3D, BRD4, ENTREP3, DLG4, MAZ, INTS1, AGRN, RP11-694O4.1, SREBF1,
NMT1, CLSTN1, SRC, MLLT6, TMEM259, SF1, FUZ, PDAP1, SNRNP70, BRICD5, FSCN1, ZSWIM9, PPP1R9B, MYPOP, ARL8A, SMARCD1, KLF16, ITPK1, FGFR1, ANK3, SRRT, JDP2, RAB11FIP1, GTPBP6, NEGR1,
UBALD1, GRINA, ANO8, NELFB, CHERP, CPSF1, SLC49A3, MLLT3, SIX5, SH3GLB2, DMWD, ARHGAP39, AP2A1, ZNF598, PTPA, ZFTRAF1, WASF2, PPP2R3B, ZNF787, ZC3H7B, TMEM240, AP3D1, DOT1L, FKBP8, ECI1,
OTUD5, TSC22D4, EVL, GNB2, TNK2, OBSL1, CLCN7, RNPEPL1, PRKACA, PGAP6, INF2, UNKL, PCBP2, RXRA, CROCC, PNPLA6, FZD2, RING1, RAB11B, PIP5K1C, SLC66A2, MYL9, RAPGEF1, ARF3, TGFB1,
MBD3, RP11-2C24.9, MINK1, PGGHG, GRAMD1A, CAPN15, KDM4B, ZFAND3, KIFC2, RNF44, VEGFB, HNRNPUL2, ZFP41, GSE1, RAI1, SSBP3, ZNF687, PHRF1, BAHCC1, U2AF2, ENSA, P2RY11, CEP170B, SCAMP4, TAB1,
SPHK2, EVI5L, GSK3A, ABL1, CACTIN, PKN1, BCAR1, PLCE1, MKNK2, RNF168, MTSS2, GRK2, CCAR2, AKT2, MED16, CTXN1, UBXN6, MAP2K7, MYO18A, SEZ6L2, VTI1BP1, RERE, DAB2IP, RP5-1187M17.10, TKT,
SMARCA4, ILF3, VPS51, LZTS2, TECPR2, GOLGA2P10, NYAP1, RAVER1, TBC1D10B, SART1, DUS1L, BAHD1, LRP5, CREBBP, PTBP1, HIRA, TAF1C, CTDSP1, MIB2, TNPO2, DGCR2, PPP1R12C, DBN1, NFIX, EML6
